vitamin transmembrane transporter activity
Homo sapiens, Gene Ontology annotations

Enables the transfer of a vitamin from one side of a membrane to the other.

Identifier: GO:0090482
Parent terms: is a transmembrane transporter activity
Child terms with annotated genes: folic acid transmembrane transporter activity (4); sodium-dependent multivitamin transmembrane transporter activity (1); biotin transmembrane transporter activity (3); L-ascorbic acid transmembrane transporter activity (2); pantothenate transmembrane transporter activity (1); thiamine transmembrane transporter activity (7); ABC-type vitamin B12 transporter activity (3); riboflavin transmembrane transporter activity (6); dehydroascorbic acid transmembrane transporter activity (8); retinol transmembrane transporter activity (3)
Aspect: molecular function
Evidence codes: IDA direct assay; IEA electronic annotation; IMP mutant phenotype

Genes annotated directly (2):
- LMBRD1 (LMBR1 domain containing 1): enables, IDA PMID:27456980
- SLC5A6 (solute carrier family 5 member 6): enables, IDA PMID:10329687; IDA PMID:15561972; IDA PMID:19211916; IDA PMID:20980265; 8 more

Genes annotated directly: enables, IEA (5):
GC, SLC19A1, SLC19A2, SLC19A3, SLC19A4P

Further genes annotated to more specific terms (28):
- SLC44A4 (solute carrier family 44 member 4)
- RTBDN (retbindin)
- SLC2A1 (solute carrier family 2 member 1)
- SLC2A10 (solute carrier family 2 member 10)
- ABCD4 (ATP binding cassette subfamily D member 4)
- SLC2A6 (solute carrier family 2 member 6)
- SLC52A3 (solute carrier family 52 member 3)
- SLC27A1 (solute carrier family 27 member 1)
- SLC25A32 (solute carrier family 25 member 32)
- SLC2A14 (solute carrier family 2 member 14)
- ABCA4 (ATP binding cassette subfamily A member 4)
- SLC47A1 (solute carrier family 47 member 1)
- SLC52A1 (solute carrier family 52 member 1)
- ABCG2 (ATP binding cassette subfamily G member 2 (JR blood group))
- SLC22A14 (solute carrier family 22 member 14)
- SLC2A8 (solute carrier family 2 member 8)
- SLC25A19 (solute carrier family 25 member 19)
- SLC46A1 (solute carrier family 46 member 1)
- SLC2A3 (solute carrier family 2 member 3)
- RBP4 (retinol binding protein 4)
- SLC23A1 (solute carrier family 23 member 1)
- STRA6 (signaling receptor and transporter of retinol STRA6)
- SLC52A2 (solute carrier family 52 member 2)
- SLC22A1 (solute carrier family 22 member 1)
- ABCC1 (ATP binding cassette subfamily C member 1 (ABCC1 blood group))
- SLC2A2 (solute carrier family 2 member 2)
- SLC23A2 (solute carrier family 23 member 2)
- SLC22A2 (solute carrier family 22 member 2)
